# MP:0005534 decreased body temperature

Organism: Mus musculus
Source: Enrichr library MGI Mammalian Phenotype 2017
Set type: genes associated with a phenotype

Genes (45):
Ffar3, Mlxipl, Tk2, Cspg4, Umod, Agtr2, Faah, Ncor2, Rab27a, Zscan10, Prokr2, Tlr4, Vamp7, Ntsr1, Ces1g, Pparg, Agpat2, Lepr, Chrm3, Drd2, Hspa1b, Slc6a2, Nlrc3, Idua, Thra,
Prlr, Oma1, Kl, Stx11, Lep, Dusp1, Scg5, Cyp1a2, Ndufs4, Slc18a2, Pdyn, Ghr, Ncoa3, Chrna4, Edn2, Nr1h4, Gtf2ird1, Prokr1, Ache, Grk5
